Relations of Homo sapiens INVS in curated interaction databases, through Pathway Commons

INVS interacts with B9D1 (IntAct/BioGRID) [PMID 26638075]; B9D2 (IntAct) [PMID 21602787]; CALM1 (BIND/BioGRID) [PMID 15723066, 33961781]; CALM2 (BIND/IntAct/BioGRID) [PMID 15723066, 21602787, 33961781]; CALM3 (BIND/BioGRID) [PMID 15723066, 33961781]; CEP164 (BioGRID) [PMID 22863007]; CHCHD6 (IntAct/BioGRID) [PMID 27173435]; DDB1 (IntAct/BioGRID) [PMID 22863007]; EGLN3 (BioGRID) [PMID 26972000]; EXT2 (IntAct/BioGRID) [PMID 28514442, 33961781]; HIF1AN (IntAct/BioGRID/HPRD) [PMID 16189514, 26972000, 27173435, 31515488]; HNF4A (BIND) [PMID 14988562]; HNRNPL (BioGRID) [PMID 28611215]; IFT70B (IntAct) [PMID 21602787]; KLK6 (IntAct) [PMID 32814053]; LMTK2 (IntAct/BioGRID) [PMID 35384245]; NPHP1 (BioGRID/HPRD) [PMID 12872123]; NPHP4 (IntAct/BioGRID) [PMID 26638075]; PINX1 (IntAct) [PMID 17353931]; RUVBL1 (IntAct) [PMID 29959317]; TRAF3IP2 (IntAct/BioGRID) [PMID 27173435]; TRIM52 (BioGRID) [PMID 33961781]; VIRMA (BioGRID) [PMID 29507755]; ZNF512B (IntAct/BioGRID) [PMID 15231748].
INVS is in a complex with ANKS6 (CORUM) [PMID 23793029]; DVL2 (CORUM) [PMID 22927466]; NEK8 (CORUM) [PMID 23793029]; NPHP3 (CORUM) [PMID 23793029]; NPHP4 (CORUM) [PMID 22927466]; RPGRIP1L (CORUM) [PMID 22927466].